Gene set: glycolytic process (GO:0006096)
Species: Caenorhabditis elegans
Database: WormEnrichr library GO Biological Process 2018
Set type: genes annotated to a Gene Ontology biological process

Genes (13):
- pgk-1 (putative phosphoglycerate kinase)
- hxk-3 (Phosphotransferase)
- gpd-4 (Glyceraldehyde-3-phosphate dehydrogenase 4)
- gpi-1 (Glucose-6-phosphate isomerase)
- gpd-2 (Glyceraldehyde-3-phosphate dehydrogenase 2)
- hxk-2 (Phosphotransferase)
- aldo-1 (Fructose-bisphosphate aldolase 1)
- hxk-1 (Phosphotransferase)
- tpi-1 (Triosephosphate isomerase)
- pyk-2 (Pyruvate kinase)
- pyk-1 (Pyruvate kinase)
- gpd-3 (Glyceraldehyde-3-phosphate dehydrogenase 3)
- gpd-1 (Glyceraldehyde-3-phosphate dehydrogenase 1)
